GO term: negative regulation of aldosterone secretion
Species: Gallus gallus
Database: Gene Ontology annotations
Description: Any process that stops, prevents or reduces the frequency, rate or extent of aldosterone secretion.
Identifier: GO:2000859
Parent terms: is a negative regulation of mineralocorticoid secretion; is a regulation of aldosterone secretion
Regulates: negatively regulates aldosterone secretion
Aspect: biological process
Evidence codes: IEA electronic annotation

Genes annotated directly (1):
- KCNK9 (potassium two pore domain channel subfamily K member 9): involved in, IEA
